purine nucleobase biosynthetic process
Saccharomyces cerevisiae S288C, Gene Ontology annotations

The chemical reactions and pathways resulting in the formation of purine nucleobases, one of the two classes of nitrogen-containing ring compounds found in DNA and RNA, which include adenine and guanine.

Identifier: GO:0009113
Synonyms: purine base anabolism; purine base biosynthesis; purine base biosynthetic process; purine base formation; purine base synthesis
Parent terms: is a purine nucleobase metabolic process; is a nucleobase biosynthetic process; is a purine-containing compound biosynthetic process
Child terms with annotated genes: purine nucleobase salvage (4); adenine biosynthetic process (4); guanine biosynthetic process (1); hypoxanthine biosynthetic process (1)
Aspect: biological process
Evidence codes: IDA direct assay; IEA electronic annotation; IMP mutant phenotype

Genes annotated directly (5):
- ADE3 (trifunctional formate-tetrahydrofolate ligase/methenyltetrahydrofolate cyclohydrolase/methylenetetrahydrofolate dehydrogenase ADE3): involved in, IMP PMID:8464869
- ADE4 (amidophosphoribosyltransferase): involved in, IEA
- ADE57 (bifunctional aminoimidazole ribotide synthase/glycinamide ribotide synthase): involved in, IEA
- MTD1 (methylenetetrahydrofolate dehydrogenase (NAD(+))): involved in, IDA PMID:8608153; IMP PMID:8608153
- SER1 (O-phospho-L-serine:2-oxoglutarate transaminase): involved in, IMP PMID:10509016

Further genes annotated to more specific terms (5):
ADE8 APT2 AAH1 APT1 AMD1
